Transcription factor: hb (hunchback)
Organism: Drosophila melanogaster
Source: TFLink, small-scale evidence

Targets (9):
- abd-A (abdominal A): DNase I footprinting,inferred by curator [ORegAnno,REDfly]; PMID 20965965, 10644409, 26578589
- en (engrailed): DNase I footprinting,inferred by curator [ORegAnno,REDfly]; PMID 20965965, 26578589, 1671661
- eve (even skipped): DNase I footprinting,chromatin immunoprecipitation assay,inferred by curator [GTRD,ORegAnno,REDfly]; PMID 2507923, 26578589, 27924024, 20965965
- hb (hunchback): DNase I footprinting,inferred by curator [ORegAnno,REDfly]; PMID 2797150, 26578589, 20965965
- hry (hairy): DNase I footprinting,inferred by curator [ORegAnno,REDfly]; PMID 8186146, 26578589, 20965965, 9250684, 9507113
- kni (knirps): DNase I footprinting,chromatin immunoprecipitation assay,inferred by curator [GTRD,ORegAnno,REDfly]; PMID 1546296, 26578589, 20965965, 27924024, 7617036
- Kr (Kruppel): DNase I footprinting,chromatin immunoprecipitation assay,inferred by curator [GTRD,ORegAnno,REDfly]; PMID 2065664, 26578589, 27924024, 20965965
- salm (spalt major): DNase I footprinting,chromatin immunoprecipitation assay,inferred by curator [GTRD,ORegAnno,REDfly]; PMID 20965965, 9376314, 27924024, 26578589
- Ubx (Ultrabithorax): DNase I footprinting,inferred by curator [ORegAnno,REDfly]; PMID 1687458, 1902784, 26578589, 20965965, 12853632, 8404855
